Set: PMC8858629-CTM2-12-e702-s005.xlsx-EC DN-Unnamed 0
Species: Homo sapiens
Database: Enrichr library Rummagene signatures
Study: PMC8858629
Set type: gene sets mined from supplementary tables of open-access papers
Resource: https://rummagene.com/

Labelled down (159):
RABAC1, CDKN1C, ACSF2, CLEC3A, ATP5IF1, SOD3, PPIB, TPM2, CTSK, DDX21, PRDX2, NDUFB7, COL1A2, MT1X, UQCC5, RPS28, S100B, SFRP2, NDUFA1, LIMA1, SCRG1, DDT, TUBB2A, PRELP, FKBP2,
CLU, IFI27L2, SNORC, IL11RA, CRYAB, MGP, AZGP1, ITM2C, UBB, ATP5MC2, BEX3, MT2A, CTSF, ETS1, CD99, COX5B, ELOB, DDTL, TSC22D3, S100A13, NDUFS5, PPIC, OST4, FBLN7, KIAA0040,
DBI, RPS25, PLD3, COMMD6, CYTL1, UQCRHL, CHST3, SPARC, SERPINA5, COPZ2, TMA7B, MAEA, TMEM14B, SDHA, PDE4DIP, TUBA1A, MIA, PNP, SBDS, HMGN3, COXFA4L2, TSPAN6, SRPX2, DUSP14, SSR3,
FBXO2, MDFI, PLCXD1, RBP4, PLAC9, PCOLCE, CCN2, LDHA, COL2A1, DSTN, HSPB8, ECRG4, RPL11, REX1BD, CHAD, ITM2A, RPL30, PPDPF, NAA38, TMEM14EP, ELN, ITGA2, NDUFB2, MAGED2, CKB,
FIS1, CTH, NDUFB1, EFEMP2, CUTA, CNMD, VIT, MT-ND4L, COL9A3, PRDX4, RNASEH2C, SPINT2, CALD1, NMB, COL11A1, RPL32, RPS21, CST3, NME3, TOMM7, TMA7, HSPA1A, EMP1, ENHO, GUK1,
CXCL14, RAMP1, IFI27, COX7C, HSPB1, SERF2, FMOD, FXYD1, RPS10, TMEM14C, IFI27L1, FRZB, C1QTNF3, LAPTM4A, BGN, GPRC5C, UQCRH, ITM2B, EMP2, PFDN5, NXT1, FTL, ATP5ME, PMEPA1, TSPO,
RPL34, SSR4, TMEM14DP, HTRA1, PDCD6, COX7A1, EIF3J, FCGRT, VKORC1
